# RNA splicing, via transesterification reactions

Organism: Canis lupus familiaris
Source: Gene Ontology annotations
Aspect: biological process
Further genes annotated only to more specific terms: 332
Evidence codes: IEA electronic annotation

Splicing of RNA via a series of two transesterification reactions.

Genes annotated directly: involved in, IEA (7):
- DBR1 (debranching RNA lariats 1)
- RBM17 (RNA binding motif protein 17)
- SCAF11 (SR-related CTD associated factor 11)
- SLU7 (SLU7 homolog, splicing factor)
- SNRNP40 (small nuclear ribonucleoprotein U5 subunit 40)
- SRSF10 (serine and arginine rich splicing factor 10)
- WDR83 (WD repeat domain 83)

Identifier: GO:0000375
Parent terms: is a RNA splicing
Child terms with annotated genes: RNA splicing, via transesterification reactions with bulged adenosine as nucleophile (338)
